# MP_ABNORMAL_ACROSOME_MORPHOLOGY

Organism: Mus musculus
Source: MSigDB 2026.2.Mm, Mammalian Phenotype Ontology

any structural anomaly of the cap-like structure at the anterior end of the sperm head that produces enzymes needed for egg penetration

Members (153):
1700052I22Rik Acrbp Actl7a Actl9 Actrt3 Adad2 Adgb Agbl5 Agfg1 Akap9 Arl2bp Arrdc5 AU040320 Aurkc Best1 Bmi1 Brd7 Brdt Brwd1 Cadm1 Ccdc136 Ccdc157 Ccdc159 Ccdc178 Ccdc181
Ccdc28a Ccdc42 Ccdc62 Ccdc87 Ccer1 Ccin Cep131 Cep70 Cep72 Cep78 Cetn1 Cfap119 Cfap65 Cfap69 Csnk2a2 Cstf2t Ct55 Cylc1 Cyp19a1 Dcaf17 Dcun1d1 Dlec1 Dnaaf3 Dnah17 Dpcd
Dpy19l2 Ehd1 Fads2 Fam170a Fam209 Fbxo24 Fhl5 Fshr Fsip1 Galnt3 Galntl5 Garin1a Garin1b Garin3 Gba2 Ggnbp1 Ggnbp2 Gmcl1 Golga2 Golga3 Gopc Gorasp2 H1f7 Hadh Hipk4
Hook1 Ica1l Ing2 Iqch Iqcn Izumo3 Jam3 Katnal2 Katnb1 Kcnj6 Kdm3a Kmt2e Lrguk Lrrc46 M1ap Mfsd14a Mfsd6l Mkrn2 Ncoa2 Nectin2 Nup210l Oca2 Osbp2 Pafah1b1 Pcsk4
Pdcl2 Pfn3 Pfn4 Pick1 Pla2g3 Pms2 Poc1b Ppp1cc Prm2 Prnd Prss54 Rfx2 Rimbp3 Rxrb Sec23ip Septin12 Setx Sgms1 Sirt1 Slc9a8 Smap2 Sox30 Spaca1 Spag17 Spag4
Spast Spata3 Spem2 Spesp1 Ssh2 Ssmem1 Styx Styxl1 Sun3 Sun5 Taf4b Tbc1d20 Tbpl1 Tdrd5 Tent5d Tex46 Tex50 Tmc7 Tmf1 Tnp2 Tssk3 Tysnd1 Ube2j1 Vps13b Vps54
Zfp628 Zfy2 Zpbp

Exact source: MP:0008898
